transmembrane monodehydroascorbate reductase activity
Sus scrofa, Gene Ontology annotations

Oxidation of monodehydroascorbate outside of a membrane coupled to the reduction of L-ascorbate to monodehydro-L-ascorbate radical on the inner side of a membrane. Electrons get transferred across the membrane during the reaction.

Identifier: GO:0140575
Parent terms: is a oxidoreductase activity
Aspect: molecular function
Evidence codes: IBA biological aspect of ancestor; IEA electronic annotation; ISS sequence or structural similarity

Genes annotated directly (2):
- CYB561 (cytochrome b561): enables, IBA; IEA; ISS
- CYB561D2 (cytochrome b561 family member D2): enables, IBA; IEA
